Organism: Mus musculus
Source: miEAA, NPInter mature

microRNAs (1):
- mmu-miR-590-5p

microRNA set: NONMMUG002440
